# TYRO3 (TYRO3 protein tyrosine kinase)

Organism: Homo sapiens
Source: KEA3, The Kinase Library library
Content: substrates predicted from peptide-array kinase motifs

Predicted substrates (62):
- ANXA2 (annexin A2)
- ANXA4 (annexin A4)
- ANXA6 (annexin A6)
- ARAP1 (ArfGAP with RhoGAP domain, ankyrin repeat and PH domain 1)
- ARHGEF15 (Rho guanine nucleotide exchange factor 15)
- ASAP2 (ArfGAP with SH3 domain, ankyrin repeat and PH domain 2)
- AXL (AXL receptor tyrosine kinase)
- BCAR1 (BCAR1 scaffold protein, Cas family member)
- CD244 (CD244 molecule)
- CDH5 (cadherin 5)
- CDK16 (cyclin dependent kinase 16)
- CDK17 (cyclin dependent kinase 17)
- CHERP (calcium homeostasis endoplasmic reticulum protein)
- CRYBG3 (crystallin beta-gamma domain containing 3)
- DCTN2 (dynactin subunit 2)
- DLG3 (discs large MAGUK scaffold protein 3)
- DNAJC5 (DnaJ heat shock protein family (Hsp40) member C5)
- DOK3 (docking protein 3)
- ELP3 (elongator acetyltransferase complex subunit 3)
- EPB41L2 (erythrocyte membrane protein band 4.1 like 2)
- FKBP6 (FKBP prolyl isomerase family member 6 (inactive))
- GPSM3 (G protein signaling modulator 3)
- INPPL1 (inositol polyphosphate phosphatase like 1)
- IRF4 (interferon regulatory factor 4)
- KAT2B (lysine acetyltransferase 2B)
- KAZN (kazrin, periplakin interacting protein)
- KMT5A (lysine methyltransferase 5A)
- LARP1 (La ribonucleoprotein 1, translational regulator)
- LCK (LCK proto-oncogene, Src family tyrosine kinase)
- LILRB1 (leukocyte immunoglobulin like receptor B1)
- MET (MET proto-oncogene, receptor tyrosine kinase)
- MKI67 (marker of proliferation Ki-67)
- NKRF (NFKB repressing factor)
- NTRK1 (neurotrophic receptor tyrosine kinase 1)
- PARD3B (par-3 family cell polarity regulator beta)
- PCYOX1 (prenylcysteine oxidase 1)
- PLXNB1 (plexin B1)
- PRMT5 (protein arginine methyltransferase 5)
- PTPRF (protein tyrosine phosphatase receptor type F)
- RAPH1 (Ras association (RalGDS/AF-6) and pleckstrin homology domains 1)
- RFTN1 (raftlin, lipid raft linker 1)
- RIPOR3 (RIPOR family member 3)
- RPL36AL (ribosomal protein L36a like)
- RPL4 (ribosomal protein L4)
- RPS29 (ribosomal protein S29)
- SIT1 (signaling threshold regulating transmembrane adaptor 1)
- SRCIN1 (SRC kinase signaling inhibitor 1)
- SSRP1 (structure specific recognition protein 1)
- TCHP (trichoplein keratin filament binding)
- TMIGD2 (transmembrane and immunoglobulin domain containing 2)
- TNS1 (tensin 1)
- TNS3 (tensin 3)
- TRA2A (transformer 2 alpha homolog)
- UBASH3A (ubiquitin associated and SH3 domain containing A)
- UBASH3B (ubiquitin associated and SH3 domain containing B)
- UBE2E1 (ubiquitin conjugating enzyme E2 E1)
- UBE2E2 (ubiquitin conjugating enzyme E2 E2)
- UBE2E3 (ubiquitin conjugating enzyme E2 E3)
- UNG (uracil DNA glycosylase)
- VAV1 (vav guanine nucleotide exchange factor 1)
- WNK1 (WNK lysine deficient protein kinase 1)
- ZCCHC3 (zinc finger CCHC-type containing 3)
